Disease: tricuspid atresia
Species: Rattus norvegicus
Database: Alliance of Genome Resources disease annotations
Description: A tricuspid valve disease characterized by a missing or abnormally developed tricuspid heart value at birth.
Identifier: DOID:0080169
Synonyms: Absent Right Atrioventricular Connection; tricuspid atresias; Tricuspid Valve Atresia; tricuspid valve atresias
Parent terms: is a tricuspid valve disease; is a congenital heart disease
Evidence codes: IEA electronic annotation

Associated genes (1):
- Zfpm2 (zinc finger protein, multitype 2): implicated via orthology, IEA based on Zfpm2 (Mmu)
